Organism: Mus musculus
Source: Enrichr library MGI Mammalian Phenotype Level 4 2024
Set type: genes associated with a phenotype
Resource: http://www.informatics.jax.org/

Genes (163):
Cyth3 Lztfl1 Plscr3 Prdx5 Grm8 Cpt1c Sirt3 Baiap2l1 Prkab2 Pcsk1 Slc39a8 Ceacam1 Irs2 Enho Dbh Pparg Akr1b10 Creld2 Lmna Thra Cpe Prkag2 Crebbp Clock Wdfy2
Rps6ka3 Trib1 Alms1 Pik3ca Agtrap Htr2c Insr Pm20d1 Snap25 Irs1 Ffar4 Trarg1 Ldlr Gck Pik3r1 Lpin1 Sesn2 Cyp19a1 Tnfaip3 Cthrc1 Atp5if1 Plin5 Trpc4ap Foxo1 Agpat2
Esr1 Prkaa2 Col5a3 Akt2 LINC01157 Ctf1 Appl1 Ppp1r3c Prex2 C1ql4 Angptl6 Pomc Ncoa5 Cep19 Zeb1 Kmt2b Bglap Mgat4a Bscl2 Lrp5 Adra1b Nucks1 Ism1 Pnliprp1 Ccar2
Dcaf11 Ddit3 Otp Nos3 Cort Cd38 a Serpina12 Lrp6 Ppp1r3a Osmr Stx4a Lipe Mstn Arfgef3 Becn2 Pdia6 Gckr Stxbp3 INS Hmga1 Mir10b Mlxipl Adipoq Cav1
Cavin1 Wrn C1qtnf1 Gnas Mfap2 Adipor1 Tlr5 Ppara C1qtnf9 Atm Ppargc1b Wdtc1 Ank2 Il1r1 Sik2 Fabp4 Slc2a4 Nos1 Steap4 Ncoa3 Pik3cb Ncor2 Nqo1 Ankrd26 Pnlip
Lipa Pik3c2g Trp53inp1 ATP5MF-PTCD1 Terf2ip Lep Slc6a19 Lepr Lnpep SERPINA3 Pde3b Prdx3 Lcn2 Cspg4 Kdm3a Alx3 Gpam Aldh1b1 Crh Ppp2r2a Sh2b1 Hadha Adipor2 Mir485 Letmd1
Hrh3 Socs2 Sim1 Tbc1d4 Il11 THUMPD3-AS1 Rapgef3 Lcmt1 Ces1g Ralgapa1 Gys2 Sord Pdpk1

Gene set: Insulin Resistance MP:0005331
